Organism: Homo sapiens
Source: KEA3, PIPs library
Content: binding partners predicted by PIPs

Interacting proteins (29):
- DUSP4 (dual specificity phosphatase 4)
- CREBBP (CREB binding lysine acetyltransferase)
- NR4A2 (nuclear receptor subfamily 4 group A member 2)
- STAT5A (signal transducer and activator of transcription 5A)
- DUSP6 (dual specificity phosphatase 6)
- PARD6A (par-6 family cell polarity regulator alpha)
- DUSP1 (dual specificity phosphatase 1)
- HSF1 (heat shock transcription factor 1)
- MAP2K2 (mitogen-activated protein kinase kinase 2)
- PSMA4 (proteasome 20S subunit alpha 4)
- JUNB (JunB proto-oncogene, AP-1 transcription factor subunit)
- DUSP10 (dual specificity phosphatase 10)
- RAF1 (Raf-1 proto-oncogene, serine/threonine kinase)
- RPS6KA2 (ribosomal protein S6 kinase A2)
- DUSP2 (dual specificity phosphatase 2)
- NUP50 (nucleoporin 50)
- JUND (JunD proto-oncogene, AP-1 transcription factor subunit)
- PSMA7 (proteasome 20S subunit alpha 7)
- PARD6G (par-6 family cell polarity regulator gamma)
- BRAF (B-Raf proto-oncogene, serine/threonine kinase)
- MAPK14 (mitogen-activated protein kinase 14)
- DUSP3 (dual specificity phosphatase 3)
- RPS6KA5 (ribosomal protein S6 kinase A5)
- PCNA (proliferating cell nuclear antigen)
- SMAD2 (SMAD family member 2)
- JUN (Jun proto-oncogene, AP-1 transcription factor subunit)
- DUSP16 (dual specificity phosphatase 16)
- MKNK1 (MAPK interacting serine/threonine kinase 1)
- ARAF (A-Raf proto-oncogene, serine/threonine kinase)

Kinase: RPS6KA4 (ribosomal protein S6 kinase A4)
